Relations of Homo sapiens NCOA4 in curated interaction databases, through Pathway Commons

NCOA4 interacts with AKT1 (IntAct/BioGRID) [PMID 18230642, 18624398]; AR (BIND/IntAct/DIP/BioGRID/HPRD) [PMID 8643607, 9636157, 9892017, 10318905, 10347167, 10517667 and 7 more]; ATF2 (BIND) [PMID 15546613]; ATXN10 (IntAct) [PMID 32814053]; ATXN2 (IntAct/BioGRID/HPRD) [PMID 16713569, 32814053]; BTF3 (BioGRID) [PMID 33644029]; CALCOCO2 (BioGRID) [PMID 33545068]; CTNNB1 (BIND) [PMID 15592430, 15829968]; CUL3 (BioGRID) [PMID 35563538]; E2F1 (BIND) [PMID 10766737, 11799067]; E2F3 (BIND) [PMID 10766737]; E2F4 (BIND) [PMID 10766737, 11799067, 15525513, 15782160]; EGLN3 (BioGRID) [PMID 26972000]; ESR1 (BioGRID) [PMID 9892017]; FLNA (IntAct) [PMID 32814053]; FTH1 (IntAct/BioGRID) [PMID 25327288, 26436293, 28514442, 28877469, 33961781, 35271311]; FTL (IntAct/BioGRID) [PMID 25327288, 28514442, 33961781]; GLRA1 (BioGRID) [PMID 9892017]; GMCL1 (IntAct/BioGRID) [PMID 28514442]; GRIA2 (IntAct/BioGRID) [PMID 26496610]; GTF2B (BioGRID) [PMID 9892017]; H3-4 (BIND) [PMID 15870692]; H4C1 (BIND) [PMID 15870692]; H4C11 (BIND) [PMID 15870692]; H4C12 (BIND) [PMID 15870692].
NCOA4 interacts with H4C13 (BIND) [PMID 15870692]; H4C14 (BIND) [PMID 15870692]; H4C15 (BIND) [PMID 15870692]; H4C16 (BIND) [PMID 15870692]; H4C2 (BIND) [PMID 15870692]; H4C3 (BIND) [PMID 15870692]; H4C4 (BIND) [PMID 15870692]; H4C5 (BIND) [PMID 15870692]; H4C6 (BIND) [PMID 15870692]; H4C8 (BIND) [PMID 15870692]; H4C9 (BIND) [PMID 15870692]; HERC2 (IntAct/BioGRID) [PMID 25476789, 26436293, 28514442, 29426014, 30279242]; HIF1AN (IntAct) [PMID 29426014]; HNF4A (BIND) [PMID 14988562]; HUWE1 (IntAct/BioGRID) [PMID 26496610]; JPH3 (IntAct) [PMID 32814053]; JUN (BIND) [PMID 15546613, 16007074]; KAT2B (BioGRID/HPRD) [PMID 9892017]; KAT5 (BIND) [PMID 15829968]; KDR (IntAct/BioGRID) [PMID 26496610]; KIF21A (IntAct/BioGRID) [PMID 26496610]; KIFC3 (IntAct/BioGRID) [PMID 26496610]; MAP1LC3B (BioGRID) [PMID 33545068]; MAPK6 (IntAct/BioGRID) [PMID 26972000]; MBD2 (BIND) [PMID 14633992].
NCOA4 interacts with MBD3 (BIND) [PMID 14633992]; MID2 (IntAct/BioGRID) [PMID 32296183]; NBR1 (BioGRID) [PMID 33545068]; NEURL4 (IntAct/BioGRID) [PMID 28514442]; NR3C1 (BioGRID) [PMID 10517667]; NRF1 (BIND) [PMID 15525513]; OPTN (BioGRID) [PMID 33545068]; PIPSL (BioGRID) [PMID 33961781]; PPARG (BioGRID/HPRD) [PMID 10347167, 11877444]; PRELID2 (BioGRID) [PMID 33961781]; PSMC1 (IntAct/BioGRID) [PMID 26496610]; PSMD14 (IntAct/BioGRID) [PMID 26496610]; RBL2 (BIND) [PMID 15525513]; RNF10 (BioGRID) [PMID 33961781]; RNF14 (HPRD) [PMID 10085091]; RUVBL2 (BIND) [PMID 15829968]; RXRA (BIND/BioGRID/HPRD) [PMID 10347167]; SERPINB13 (BIND) [PMID 15829968]; SQSTM1 (BioGRID) [PMID 33545068]; TAF1 (BIND) [PMID 15988478]; TAX1BP1 (BioGRID) [PMID 28877469, 33545068]; TFG (IntAct/BioGRID) [PMID 26496610]; TP63 (BIND) [PMID 15944736]; TRIM5 (BioGRID) [PMID 35545034]; TRIM7 (BioGRID) [PMID 36067704].
NCOA4 interacts with USP43 (IntAct/BioGRID) [PMID 26496610]; VDR (BioGRID) [PMID 15805579]; XPO1 (BioGRID) [PMID 26673895]; XRCC3 (IntAct/BioGRID) [PMID 26496610].